MAP kinase kinase kinase activity
Nakaseomyces glabratus CBS 138, Gene Ontology annotations

Catalysis of the phosphorylation and activation of a MAP kinase kinase; each MAP kinase kinase can be phosphorylated by any of several MAP kinase kinase kinases.

Identifier: GO:0004709
Synonyms: MAPK/ERK kinase kinase activity; MEKK activity
Parent terms: is a protein serine/threonine kinase activity
Aspect: molecular function
Evidence codes: IGI genetic interaction; ISA sequence alignment

Genes annotated directly (1):
- STE11 (mitogen-activated protein kinase kinase kinase STE11): enables, IGI with SGD:S000004354 PMID:16110782; ISA PMID:16110782
